GO term: carotene metabolic process
Species: Gallus gallus
Database: Gene Ontology annotations
Description: The chemical reactions and pathways involving carotenes, hydrocarbon carotenoids.
Identifier: GO:0016119
Synonyms: carotene metabolism
Parent terms: is a terpene metabolic process
Child terms with annotated genes: carotene catabolic process (2); beta-carotene metabolic process (1)
Aspect: biological process
Evidence codes: IEA electronic annotation

Genes annotated directly (1):
- BCO2 (beta-carotene oxygenase 2): involved in, IEA

Further genes annotated to more specific terms (1):
BCO1
